microRNA: gga-miR-12220-5p
Species: Gallus gallus
Database: miRDB v6.0
Method: targets predicted by MirTarget, scored from 50 to 100; a score above 80 is most likely real

Predicted targets, score 80 to 90 (56):
- AARS2 (alanyl-tRNA synthetase 2, mitochondrial)
- ACOX1 (acyl-CoA oxidase 1)
- AHR1A (aryl hydrocarbon receptor 1 alpha)
- AMMECR1L (AMMECR1 like)
- ANO3 (anoctamin 3)
- ARFGEF1 (ADP ribosylation factor guanine nucleotide exchange factor 1)
- ARHGAP6 (Rho GTPase activating protein 6)
- ARNTL (aryl hydrocarbon receptor nuclear translocator like)
- BEND4 (BEN domain containing 4)
- C1QTNF6 (C1q and TNF related 6)
- CD93 (CD93 molecule)
- CETN2L (centrin 2 like)
- COL6A3 (collagen type VI alpha 3 chain)
- COL9A2 (collagen type IX alpha 2 chain)
- ELL2 (elongation factor for RNA polymerase II 2)
- EPB41L4B (erythrocyte membrane protein band 4.1 like 4B)
- EPHA8 (EPH receptor A8)
- ERI1 (exoribonuclease 1)
- FER (fer (fps/fes related) tyrosine kinase)
- FUNDC1 (FUN14 domain containing 1)
- GOSR1 (golgi SNAP receptor complex member 1)
- GRID2 (glutamate ionotropic receptor delta type subunit 2)
- GUCD1 (guanylyl cyclase domain containing 1)
- HPS3 (HPS3, biogenesis of lysosomal organelles complex 2 subunit 1)
- ISM2 (isthmin 2)
- ITGB8 (integrin subunit beta 8)
- KCNS2 (potassium voltage-gated channel modifier subfamily S member 2)
- KLF13 (Kruppel like factor 13)
- LONRF3 (LON peptidase N-terminal domain and ring finger 3)
- LPAR4 (lysophosphatidic acid receptor 4)
- LPP (LIM domain containing preferred translocation partner in lipoma)
- MAPK15 (mitogen-activated protein kinase 15)
- NEURL1 (neuralized E3 ubiquitin protein ligase 1)
- POLD3 (DNA polymerase delta 3, accessory subunit)
- PPM1L (protein phosphatase, Mg2+/Mn2+ dependent 1L)
- PPP2R2C (protein phosphatase 2 regulatory subunit Bgamma)
- PROZ (protein Z, vitamin K dependent plasma glycoprotein)
- RAB21 (RAB21, member RAS oncogene family)
- RCBTB2 (RCC1 and BTB domain containing protein 2)
- ROBO2 (roundabout guidance receptor 2)
- SLC12A2 (solute carrier family 12 member 2)
- SLC31A1 (solute carrier family 31 member 1)
- SLC35E1 (solute carrier family 35 member E1)
- SLC7A2 (solute carrier family 7 member 2)
- TBC1D19 (TBC1 domain family member 19)
- TMEM139 (transmembrane protein 139)
- TMEM213 (transmembrane protein 213)
- TNFAIP3 (TNF alpha induced protein 3)
- TNFSF8 (tumor necrosis factor superfamily member 8)
- TPRKB (TP53RK binding protein)
- TRIM27.1 (tripartite motif containing 27.1, MHCB region)
- TRIM78 (tripartite motif containing 78)
- TSPO (translocator protein)
- TXK (TXK tyrosine kinase)
- VAV3 (vav 3 guanine nucleotide exchange factor)
- WDR33 (WD repeat domain 33)

Predicted targets, score 90 to 100 (28):
ADRA1A, AP2B1, BMPR1B, BTBD10, CAMK1D, CENPE, CGTL, CREB5, DHRS13, HIPK3, HPS6, IMPG2, KCTD9, KRAS, LAPTM4B, MAN1A1, MIB1, NAT8L, NEXMIF, NPAS2, PRKG1, RNF219, RTN1, SEMA5A, SLC26A4,
USP25, VCF1, ZDHHC17

Transcript models since retired from RefSeq, score 80 or more (46):
- XM_015298564
- XM_004944775
- XM_015287496
- XM_015298532
- XM_015293616
- XM_004938532
- XM_015298594
- XM_015276152
- XM_015298573
- XM_015276316
- XM_015291436
- XM_004944962
- XM_015293944
- XM_015298556
- XM_429413
- XM_015287482
- XM_015276317
- XM_015278708
- XM_015291435
- XM_004937861
- XM_015278219
- XM_015288648
- XM_015286366
- XM_015298528
- XM_015278561
- XM_015291439
- XM_015298613
- XM_015291438
- XM_015276421
- XM_015296411
- XM_015298535
- XM_015290498
- XM_015298609
- XM_015298618
- XM_004937860
- XM_015273644
- XM_015280708
- XM_015298603
- XM_015282141
- XM_015298548
- XM_015298628
- XM_015297840
- XM_004949600
- XM_015276428
- XM_015291440
- XM_015298560
